GO0030326 embryonic limb morphogenesis
Homo sapiens, miEAA, miRWalk GO mature

microRNAs (79):
- hsa-let-7a-5p
- hsa-let-7b-5p
- hsa-let-7c-5p
- hsa-miR-1-3p
- hsa-miR-103a-3p
- hsa-miR-106a-5p
- hsa-miR-107
- hsa-miR-10a-5p
- hsa-miR-10b-5p
- hsa-miR-1226-3p
- hsa-miR-124-3p
- hsa-miR-125b-5p
- hsa-miR-130a-3p
- hsa-miR-130b-3p
- hsa-miR-130b-5p
- hsa-miR-133b
- hsa-miR-140-5p
- hsa-miR-141-3p
- hsa-miR-148b-3p
- hsa-miR-149-5p
- hsa-miR-155-5p
- hsa-miR-16-5p
- hsa-miR-17-5p
- hsa-miR-181a-5p
- hsa-miR-181b-5p
- hsa-miR-181c-5p
- hsa-miR-181d-5p
- hsa-miR-183-5p
- hsa-miR-185-5p
- hsa-miR-192-5p
- hsa-miR-193b-3p
- hsa-miR-195-5p
- hsa-miR-196a-5p
- hsa-miR-197-3p
- hsa-miR-19b-3p
- hsa-miR-200a-3p
- hsa-miR-203a-3p
- hsa-miR-204-5p
- hsa-miR-21-5p
- hsa-miR-212-3p
- hsa-miR-214-3p
- hsa-miR-215-5p
- hsa-miR-221-3p
- hsa-miR-222-3p
- hsa-miR-24-3p
- hsa-miR-25-3p
- hsa-miR-26a-5p
- hsa-miR-26b-5p
- hsa-miR-27b-3p
- hsa-miR-296-3p
- hsa-miR-29a-3p
- hsa-miR-302b-3p
- hsa-miR-30a-5p
- hsa-miR-30d-5p
- hsa-miR-31-5p
- hsa-miR-320a-3p
- hsa-miR-326
- hsa-miR-331-3p
- hsa-miR-335-5p
- hsa-miR-339-5p
- hsa-miR-340-5p
- hsa-miR-34a-5p
- hsa-miR-34b-3p
- hsa-miR-34c-5p
- hsa-miR-423-5p
- hsa-miR-424-5p
- hsa-miR-484
- hsa-miR-532-3p
- hsa-miR-562
- hsa-miR-590-3p
- hsa-miR-628-3p
- hsa-miR-7-5p
- hsa-miR-744-5p
- hsa-miR-760
- hsa-miR-769-3p
- hsa-miR-92a-3p
- hsa-miR-92b-3p
- hsa-miR-940
- hsa-miR-99a-5p
